molecular_function (part 1 of 2)
Candida albicans SC5314, Gene Ontology annotations

A molecular process that can be carried out by the action of a single macromolecular machine, usually via direct physical interactions with other molecular entities. Function in this sense denotes an action, or activity, that a gene product (or a complex) performs.

Identifier: GO:0003674
Synonyms: molecular function
Child terms with annotated genes: cytoskeletal motor activity (10); catalytic activity (2090); signal sequence receptor activity (10); structural molecule activity (221); transporter activity (426); binding (2211); electron transfer activity (43); antioxidant activity (28); cargo receptor activity (1); protein folding chaperone (25); translation regulator activity (2); molecular transducer activity (15); molecular adaptor activity (303); molecular function regulator activity (218); molecular carrier activity (73); transcription regulator activity (282); general transcription initiation factor activity (35); molecular sequestering activity (2); molecular template activity (2); fusogenic activity (18); ATP-dependent activity (230); RNA folding chaperone (1); protein-containing complex destabilizing activity (2); protein-containing complex stabilizing activity (1); membrane destabilizing activity (1); molecular tag activity (7); translation factor activity (43)
Aspect: molecular function
Further genes annotated only to more specific terms: 3094
Evidence codes: ND no data

Genes annotated directly: enables, ND (3220):
AAF1, AAP1, ABC1, ABG1, ABP140, ABZ1, ACE2, ACP1, ACP12, ACU1, ADE4, ADE6, ADE8, ADH3, ADH4, AEP1, AFT2, AGA1, AGC1, AGP2, AHA1, AIP5, ALG5, ALG6, ALS2,
ALS4, ALS6, ALS7, ALS9, AMN1, ANB1, ANT1, APL2, APL4, APL5, APM1, APM4, APS3, ARC1, ARG11, ARG2, ARO2, ARO7, ARP1, ARP5, ARP7, ARP8, ARP9, ARV1, ARX1,
ASE1, ASF1, ASG7, ASH2, ASN1, ASR1, ASR2, ASR3, ATF1, ATG11, ATG12, ATG13, ATG15, ATG17, ATG18, ATG5, ATG9, ATO10, ATO2, ATO5, ATO6, ATO7, ATO9, ATP14, ATP16,
ATP17, ATP19, ATP3, ATP5, ATS1, AUT7, AVT1, AVT7, BBC1, BET5, BFA1, BFR1, BIG1, BIO5, BIR1, BLP1, BMT4, BNI4, BOI2, BPH1, BRO1, BTA1, BTS1, BUB2, BUB3,
BUD14, BUD20, BUD22, BUD31, BUD5, BUD6, BUD7, BUL1, BUL4, BUR2, C1_01720C_A, C1_02220C_A, C1_03040W_A, C1_04850C_A, C1_05550C_A, C1_05730W_A, C1_06300W_A, C1_06310W_A, C1_06490C_A, C1_06760C_A, C1_06830W_A, C1_07320W_A, C1_07450W_A, C1_07940W_A, C1_08960W_A,
C1_08970W_A, C1_09040C_A, C1_09560C_A, C1_09950C_A, C1_10130W_A, C1_10590W_A, C1_11180C_A, C1_11780W_A, C1_12860C_A, C1_12980W_A, C1_12990W_A, C1_13000W_A, C1_13040C_A, C1_13500C_A, C1_14520W_A, C1_14630C_A, C2_01960C_A, C2_02080W_A, C2_02360C_A, C2_02650C_A, C2_02670C_A, C2_03580W_A, C2_04410W_A, C2_04610C_A, C2_05310C_A,
C2_05420C_A, C2_05600W_A, C2_05880W_A, C2_06400C_A, C2_06410W_A, C2_06560W_A, C2_06610C_A, C2_09540W_A, C2_09550C_A, C2_10330C_A, C2_10800W_A, C3_01440C_A, C3_02890C_A, C3_02900W_A, C3_02910W_A, C3_02980C_A, C3_02990C_A, C3_03000W_A, C3_03130C_A, C3_04100W_A, C3_04150W_A, C3_05820W_A, C3_06630W_A, C4_00910C_A, C4_01570C_A,
C4_01580C_A, C4_01590C_A, C4_01600C_A, C4_01610C_A, C4_01620C_A, C4_01630C_A, C4_01640C_A, C4_02580W_A, C4_02650C_A, C4_02680C_A, C4_02820W_A, C4_03080W_A, C4_03870C_A, C4_04490C_A, C4_06180C_A, C4_06520W_A, C4_07260W_A, C5_01030W_A, C5_01150C_A, C5_01160C_A, C5_02110W_A, C5_02850W_A, C5_03210C_A, C5_03450W_A, C5_03570W_A,
C6_00220C_A, C6_01020W_A, C6_01090C_A, C6_01540C_A, C6_02390W_A, C6_02400W_A, C7_00540W_A, C7_01260W_A, C7_02190W_A, C7_02610C_A, C7_03470W_A, CAALFM_C100020CA, CAALFM_C100030CA, CAALFM_C100090WA, CAALFM_C100190CA, CAALFM_C100210CA, CAALFM_C100270WA, CAALFM_C100320WA, CAALFM_C100330CA, CAALFM_C100370WA, CAALFM_C100420WA, CAALFM_C100450CA, CAALFM_C100460WA, CAALFM_C100530CA, CAALFM_C100540CA,
CAALFM_C100570CA, CAALFM_C100580WA, CAALFM_C100660CA, CAALFM_C100700WA, CAALFM_C100760WA, CAALFM_C100790WA, CAALFM_C100820WA, CAALFM_C100880WA, CAALFM_C100970WA, CAALFM_C100980WA, CAALFM_C101010WA, CAALFM_C101080WA, CAALFM_C101090CA, CAALFM_C101160CA, CAALFM_C101180CA, CAALFM_C101210WA, CAALFM_C101220CA, CAALFM_C101250WA, CAALFM_C101290CA, CAALFM_C101340CA, CAALFM_C101400CA, CAALFM_C101460WA, CAALFM_C101510WA, CAALFM_C101540WA, CAALFM_C101580WA,
CAALFM_C101610CA, CAALFM_C101620CA, CAALFM_C101630WA, CAALFM_C101680CA, CAALFM_C101710WA, CAALFM_C101890CA, CAALFM_C101910WA, CAALFM_C101930WA, CAALFM_C101940CA, CAALFM_C101950CA, CAALFM_C101970WA, CAALFM_C102000WA, CAALFM_C102020WA, CAALFM_C102060WA, CAALFM_C102090CA, CAALFM_C102160WA, CAALFM_C102210WA, CAALFM_C102290CA, CAALFM_C102300WA, CAALFM_C102310CA, CAALFM_C102330CA, CAALFM_C102370CA, CAALFM_C102390WA, CAALFM_C102410CA, CAALFM_C102430CA,
CAALFM_C102440CA, CAALFM_C102470WA, CAALFM_C102490CA, CAALFM_C102500WA, CAALFM_C102510WA, CAALFM_C102650WA, CAALFM_C102690CA, CAALFM_C102730WA, CAALFM_C102770WA, CAALFM_C102800WA, CAALFM_C102830WA, CAALFM_C102890CA, CAALFM_C102940CA, CAALFM_C102950WA, CAALFM_C102960CA, CAALFM_C103050WA, CAALFM_C103120WA, CAALFM_C103140WA, CAALFM_C103150CA, CAALFM_C103170CA, CAALFM_C103240WA, CAALFM_C103280WA, CAALFM_C103330CA, CAALFM_C103400WA, CAALFM_C103410WA,
CAALFM_C103430WA, CAALFM_C103490WA, CAALFM_C103510CA, CAALFM_C103540CA, CAALFM_C103580WA, CAALFM_C103600WA, CAALFM_C103630WA, CAALFM_C103660WA, CAALFM_C103690WA, CAALFM_C103720CA, CAALFM_C103750WA, CAALFM_C103790CA, CAALFM_C103840WA, CAALFM_C103880CA, CAALFM_C103910CA, CAALFM_C103940WA, CAALFM_C103950CA, CAALFM_C103960CA, CAALFM_C104040CA, CAALFM_C104110WA, CAALFM_C104160CA, CAALFM_C104200CA, CAALFM_C104220CA, CAALFM_C104270CA, CAALFM_C104340CA,
CAALFM_C104350CA, CAALFM_C104370CA, CAALFM_C104440WA, CAALFM_C104460CA, CAALFM_C104470CA, CAALFM_C104490WA, CAALFM_C104580CA, CAALFM_C104590WA, CAALFM_C104600CA, CAALFM_C104620WA, CAALFM_C104700CA, CAALFM_C104710CA, CAALFM_C104720WA, CAALFM_C104840CA, CAALFM_C104860WA, CAALFM_C104930CA, CAALFM_C104940CA, CAALFM_C104960CA, CAALFM_C104970WA, CAALFM_C105010CA, CAALFM_C105100WA, CAALFM_C105120WA, CAALFM_C105150CA, CAALFM_C105180CA, CAALFM_C105190CA,
CAALFM_C105200CA, CAALFM_C105210CA, CAALFM_C105250WA, CAALFM_C105270CA, CAALFM_C105280WA, CAALFM_C105320CA, CAALFM_C105330CA, CAALFM_C105380CA, CAALFM_C105390CA, CAALFM_C105420WA, CAALFM_C105440CA, CAALFM_C105450WA, CAALFM_C105480CA, CAALFM_C105490CA, CAALFM_C105520WA, CAALFM_C105540CA, CAALFM_C105630CA, CAALFM_C105660CA, CAALFM_C105690CA, CAALFM_C105720WA, CAALFM_C105740CA, CAALFM_C105790WA, CAALFM_C105800CA, CAALFM_C105890WA, CAALFM_C105900WA,
CAALFM_C105920WA, CAALFM_C105950CA, CAALFM_C105970WA, CAALFM_C106000WA, CAALFM_C106030CA, CAALFM_C106070WA, CAALFM_C106150WA, CAALFM_C106160WA, CAALFM_C106190CA, CAALFM_C106200WA, CAALFM_C106220CA, CAALFM_C106250WA, CAALFM_C106350WA, CAALFM_C106380CA, CAALFM_C106400CA, CAALFM_C106410WA, CAALFM_C106420CA, CAALFM_C106430CA, CAALFM_C106440CA, CAALFM_C106480CA, CAALFM_C106500WA, CAALFM_C106530CA, CAALFM_C106540CA, CAALFM_C106560WA, CAALFM_C106590CA,
CAALFM_C106600WA, CAALFM_C106620CA, CAALFM_C106630WA, CAALFM_C106640CA, CAALFM_C106660WA, CAALFM_C106670WA, CAALFM_C106700WA, CAALFM_C106750WA, CAALFM_C106770WA, CAALFM_C106820WA, CAALFM_C106840CA, CAALFM_C106860WA, CAALFM_C106870CA, CAALFM_C106910CA, CAALFM_C106920CA, CAALFM_C106970CA, CAALFM_C107010WA, CAALFM_C107040CA, CAALFM_C107060CA, CAALFM_C107100CA, CAALFM_C107130CA, CAALFM_C107150WA, CAALFM_C107160CA, CAALFM_C107220WA, CAALFM_C107260CA,
CAALFM_C107280CA, CAALFM_C107360WA, CAALFM_C107400CA, CAALFM_C107440WA, CAALFM_C107510WA, CAALFM_C107530WA, CAALFM_C107560WA, CAALFM_C107610CA, CAALFM_C107650WA, CAALFM_C107660WA, CAALFM_C107780WA, CAALFM_C107790CA, CAALFM_C107820WA, CAALFM_C107850CA, CAALFM_C107860WA, CAALFM_C107920WA, CAALFM_C107950CA, CAALFM_C107960WA, CAALFM_C107980CA, CAALFM_C107990CA, CAALFM_C108040WA, CAALFM_C108080CA, CAALFM_C108110WA, CAALFM_C108150CA, CAALFM_C108240CA,
CAALFM_C108350CA, CAALFM_C108390CA, CAALFM_C108440CA, CAALFM_C108470WA, CAALFM_C108520CA, CAALFM_C108530WA, CAALFM_C108630WA, CAALFM_C108690WA, CAALFM_C108700WA, CAALFM_C108710WA, CAALFM_C108730WA, CAALFM_C108760WA, CAALFM_C108770WA, CAALFM_C108800WA, CAALFM_C108820CA, CAALFM_C108830CA, CAALFM_C108840WA, CAALFM_C108860CA, CAALFM_C108900WA, CAALFM_C108920WA, CAALFM_C108930CA, CAALFM_C109000WA, CAALFM_C109060CA, CAALFM_C109110WA, CAALFM_C109240CA,
CAALFM_C109280WA, CAALFM_C109300CA, CAALFM_C109310CA, CAALFM_C109320CA, CAALFM_C109330WA, CAALFM_C109340CA, CAALFM_C109350WA, CAALFM_C109500WA, CAALFM_C109540WA, CAALFM_C109550WA, CAALFM_C109570WA, CAALFM_C109610WA, CAALFM_C109620CA, CAALFM_C109650WA, CAALFM_C109700WA, CAALFM_C109710CA, CAALFM_C109740CA, CAALFM_C109750WA, CAALFM_C109770WA, CAALFM_C109780CA, CAALFM_C109820CA, CAALFM_C109910CA, CAALFM_C109930WA, CAALFM_C109940WA, CAALFM_C109980CA,
CAALFM_C110060CA, CAALFM_C110080WA, CAALFM_C110090CA, CAALFM_C110110WA, CAALFM_C110140CA, CAALFM_C110170WA, CAALFM_C110230CA, CAALFM_C110240CA, CAALFM_C110250CA, CAALFM_C110280CA, CAALFM_C110320WA, CAALFM_C110330CA, CAALFM_C110350CA, CAALFM_C110360CA, CAALFM_C110410WA, CAALFM_C110420CA, CAALFM_C110440WA, CAALFM_C110500WA, CAALFM_C110510WA, CAALFM_C110520WA, CAALFM_C110540CA, CAALFM_C110560CA, CAALFM_C110570CA, CAALFM_C110580CA, CAALFM_C110630CA,
CAALFM_C110690WA, CAALFM_C110730WA, CAALFM_C110810WA, CAALFM_C110850WA, CAALFM_C110890CA, CAALFM_C110910CA, CAALFM_C110960WA, CAALFM_C110970WA, CAALFM_C110980WA, CAALFM_C111000CA, CAALFM_C111010CA, CAALFM_C111090CA, CAALFM_C111120CA, CAALFM_C111140WA, CAALFM_C111150WA, CAALFM_C111160CA, CAALFM_C111200WA, CAALFM_C111260CA, CAALFM_C111270WA, CAALFM_C111320CA, CAALFM_C111370CA, CAALFM_C111390WA, CAALFM_C111410CA, CAALFM_C111430WA, CAALFM_C111510CA,
CAALFM_C111570WA, CAALFM_C111580WA, CAALFM_C111600WA, CAALFM_C111620WA, CAALFM_C111670WA, CAALFM_C111720WA, CAALFM_C111730WA, CAALFM_C111740WA, CAALFM_C111760CA, CAALFM_C111800CA, CAALFM_C111850WA, CAALFM_C111880WA, CAALFM_C111910WA, CAALFM_C111920WA, CAALFM_C111930WA, CAALFM_C111940CA, CAALFM_C111950WA, CAALFM_C111970CA, CAALFM_C112000CA, CAALFM_C112040WA, CAALFM_C112060CA, CAALFM_C112070CA, CAALFM_C112090CA, CAALFM_C112110CA, CAALFM_C112140WA,
CAALFM_C112150CA, CAALFM_C112180CA, CAALFM_C112250CA, CAALFM_C112280CA, CAALFM_C112330WA, CAALFM_C112370WA, CAALFM_C112400CA, CAALFM_C112470WA, CAALFM_C112480WA, CAALFM_C112530CA, CAALFM_C112540WA, CAALFM_C112570CA, CAALFM_C112580WA, CAALFM_C112630CA, CAALFM_C112640WA, CAALFM_C112670CA, CAALFM_C112680WA, CAALFM_C112690CA, CAALFM_C112700WA, CAALFM_C112710CA, CAALFM_C112720CA, CAALFM_C112740WA, CAALFM_C112750CA, CAALFM_C112760WA, CAALFM_C112800WA,
CAALFM_C112830CA, CAALFM_C112870CA, CAALFM_C112900WA, CAALFM_C112910WA, CAALFM_C112920CA, CAALFM_C112940CA, CAALFM_C112950WA, CAALFM_C113010WA, CAALFM_C113100WA, CAALFM_C113130CA, CAALFM_C113180WA, CAALFM_C113190WA, CAALFM_C113240WA, CAALFM_C113250WA, CAALFM_C113260WA, CAALFM_C113290WA, CAALFM_C113370WA, CAALFM_C113380WA, CAALFM_C113390WA, CAALFM_C113430CA, CAALFM_C113490CA, CAALFM_C113560WA, CAALFM_C113590WA, CAALFM_C113600WA, CAALFM_C113650CA,
CAALFM_C113690CA, CAALFM_C113720WA, CAALFM_C113750CA, CAALFM_C113770CA, CAALFM_C113790CA, CAALFM_C113810WA, CAALFM_C114030WA, CAALFM_C114080WA, CAALFM_C114160WA, CAALFM_C114180WA, CAALFM_C114190CA, CAALFM_C114200WA, CAALFM_C114250CA, CAALFM_C114270WA, CAALFM_C114480WA, CAALFM_C114530WA, CAALFM_C114550CA, CAALFM_C114560CA, CAALFM_C114580CA, CAALFM_C200060CA, CAALFM_C200090WA, CAALFM_C200190CA, CAALFM_C200230WA, CAALFM_C200270CA, CAALFM_C200290WA,
CAALFM_C200310WA, CAALFM_C200320WA, CAALFM_C200420WA, CAALFM_C200490WA, CAALFM_C200510WA, CAALFM_C200560WA, CAALFM_C200590WA, CAALFM_C200620CA, CAALFM_C200630CA, CAALFM_C200650WA, CAALFM_C200730CA, CAALFM_C200740CA, CAALFM_C200750WA, CAALFM_C200760CA, CAALFM_C200770WA, CAALFM_C200860CA, CAALFM_C200870WA, CAALFM_C200890WA, CAALFM_C200900WA, CAALFM_C200920WA, CAALFM_C200940WA, CAALFM_C201040WA, CAALFM_C201050WA, CAALFM_C201060CA, CAALFM_C201140CA,
CAALFM_C201160WA, CAALFM_C201190CA, CAALFM_C201220WA, CAALFM_C201250WA, CAALFM_C201260WA, CAALFM_C201310WA, CAALFM_C201340WA, CAALFM_C201420CA, CAALFM_C201440CA, CAALFM_C201450CA, CAALFM_C201460CA, CAALFM_C201500WA, CAALFM_C201650WA, CAALFM_C201660CA, CAALFM_C201720CA, CAALFM_C201730WA, CAALFM_C201740CA, CAALFM_C201750CA, CAALFM_C201760CA, CAALFM_C201820CA, CAALFM_C201900CA, CAALFM_C201930CA, CAALFM_C202000WA, CAALFM_C202040WA, CAALFM_C202050CA,
CAALFM_C202090WA, CAALFM_C202120WA, CAALFM_C202130CA, CAALFM_C202140CA, CAALFM_C202150CA, CAALFM_C202170WA, CAALFM_C202190CA, CAALFM_C202220CA, CAALFM_C202260WA, CAALFM_C202270CA, CAALFM_C202280WA, CAALFM_C202290CA, CAALFM_C202300WA, CAALFM_C202310WA, CAALFM_C202330WA, CAALFM_C202390WA, CAALFM_C202410WA, CAALFM_C202500WA, CAALFM_C202550CA, CAALFM_C202660WA, CAALFM_C202750CA, CAALFM_C202800WA, CAALFM_C202840CA, CAALFM_C202870WA, CAALFM_C202910WA,
CAALFM_C202930CA, CAALFM_C202960CA, CAALFM_C203000CA, CAALFM_C203020CA, CAALFM_C203110WA, CAALFM_C203150CA, CAALFM_C203170WA, CAALFM_C203210WA, CAALFM_C203260WA, CAALFM_C203290WA, CAALFM_C203340WA, CAALFM_C203420CA, CAALFM_C203450WA, CAALFM_C203460CA, CAALFM_C203490CA, CAALFM_C203500WA, CAALFM_C203560CA, CAALFM_C203570CA, CAALFM_C203630WA, CAALFM_C203700WA, CAALFM_C203800CA, CAALFM_C203830WA, CAALFM_C203890WA, CAALFM_C203900CA, CAALFM_C203950WA,
CAALFM_C203970WA, CAALFM_C204000CA, CAALFM_C204080WA, CAALFM_C204090WA, CAALFM_C204100WA, CAALFM_C204130WA, CAALFM_C204160WA, CAALFM_C204170CA, CAALFM_C204180CA, CAALFM_C204300CA, CAALFM_C204320WA, CAALFM_C204330CA, CAALFM_C204400WA, CAALFM_C204430WA, CAALFM_C204440WA, CAALFM_C204450WA, CAALFM_C204520CA, CAALFM_C204570WA, CAALFM_C204620WA, CAALFM_C204670WA, CAALFM_C204700CA, CAALFM_C204730WA, CAALFM_C204740CA, CAALFM_C204790CA, CAALFM_C204830WA,
CAALFM_C204850CA, CAALFM_C204870CA, CAALFM_C204960CA, CAALFM_C204990WA, CAALFM_C205020WA, CAALFM_C205040CA, CAALFM_C205050CA, CAALFM_C205060CA, CAALFM_C205080CA, CAALFM_C205170WA, CAALFM_C205220CA, CAALFM_C205270WA, CAALFM_C205290CA, CAALFM_C205300CA, CAALFM_C205330CA, CAALFM_C205350CA, CAALFM_C205380WA, CAALFM_C205390CA, CAALFM_C205400WA, CAALFM_C205410WA, CAALFM_C205480CA, CAALFM_C205490WA, CAALFM_C205510CA, CAALFM_C205520WA, CAALFM_C205530CA,
CAALFM_C205560WA, CAALFM_C205580WA, CAALFM_C205590CA, CAALFM_C205710CA, CAALFM_C205750WA, CAALFM_C205760CA, CAALFM_C205800CA, CAALFM_C205810WA, CAALFM_C205820WA, CAALFM_C205830CA, CAALFM_C205850CA, CAALFM_C205870WA, CAALFM_C205900WA, CAALFM_C205980CA, CAALFM_C206030WA, CAALFM_C206040CA, CAALFM_C206090WA, CAALFM_C206120CA, CAALFM_C206140CA, CAALFM_C206160WA, CAALFM_C206230WA, CAALFM_C206270WA, CAALFM_C206280CA, CAALFM_C206430CA, CAALFM_C206440CA,
CAALFM_C206510WA, CAALFM_C206520CA, CAALFM_C206530WA, CAALFM_C206570CA, CAALFM_C206620WA, CAALFM_C206630CA, CAALFM_C206650CA, CAALFM_C206660WA, CAALFM_C206710WA, CAALFM_C206740WA, CAALFM_C206750CA, CAALFM_C206760CA, CAALFM_C206780CA, CAALFM_C206790WA, CAALFM_C206800CA, CAALFM_C206850WA, CAALFM_C206920CA, CAALFM_C206930CA, CAALFM_C206980WA, CAALFM_C206990WA, CAALFM_C207000WA, CAALFM_C207020CA, CAALFM_C207030CA, CAALFM_C207080CA, CAALFM_C207110CA,
CAALFM_C207180WA, CAALFM_C207190CA, CAALFM_C207220WA, CAALFM_C207280WA, CAALFM_C207290WA, CAALFM_C207370WA, CAALFM_C207390CA, CAALFM_C207410WA, CAALFM_C207420WA, CAALFM_C207440CA, CAALFM_C207540WA, CAALFM_C207550WA, CAALFM_C207610CA, CAALFM_C207630CA, CAALFM_C207680WA, CAALFM_C207690WA, CAALFM_C207700CA, CAALFM_C207710WA, CAALFM_C207720CA, CAALFM_C207740WA, CAALFM_C207760WA, CAALFM_C207770CA, CAALFM_C207790CA, CAALFM_C207800WA, CAALFM_C207810WA,
CAALFM_C207860WA, CAALFM_C207870CA, CAALFM_C207910CA, CAALFM_C207920WA, CAALFM_C208020CA, CAALFM_C208030WA, CAALFM_C208060WA, CAALFM_C208090WA, CAALFM_C208150WA, CAALFM_C208160CA, CAALFM_C208170WA, CAALFM_C208180CA, CAALFM_C208200WA, CAALFM_C208260WA, CAALFM_C208320CA, CAALFM_C208330WA, CAALFM_C208340CA, CAALFM_C208350CA, CAALFM_C208390WA, CAALFM_C208400CA, CAALFM_C208450WA, CAALFM_C208510WA, CAALFM_C208520CA, CAALFM_C208540CA, CAALFM_C208580WA,
CAALFM_C208630CA, CAALFM_C208650WA, CAALFM_C208660CA, CAALFM_C208690CA, CAALFM_C208700CA, CAALFM_C208720WA, CAALFM_C208750WA, CAALFM_C208770CA, CAALFM_C208830WA, CAALFM_C208900WA, CAALFM_C208910CA, CAALFM_C208920WA, CAALFM_C208960CA, CAALFM_C208990CA, CAALFM_C209000CA, CAALFM_C209030WA, CAALFM_C209040WA, CAALFM_C209050CA, CAALFM_C209100CA, CAALFM_C209110CA, CAALFM_C209160WA, CAALFM_C209180WA, CAALFM_C209240CA, CAALFM_C209290WA, CAALFM_C209310CA,
CAALFM_C209330CA, CAALFM_C209340WA, CAALFM_C209420WA, CAALFM_C209480WA, CAALFM_C209510CA, CAALFM_C209560CA, CAALFM_C209570CA, CAALFM_C209590CA, CAALFM_C209600CA, CAALFM_C209610WA, CAALFM_C209620WA, CAALFM_C209630CA, CAALFM_C209660WA, CAALFM_C209680WA, CAALFM_C209690CA, CAALFM_C209760WA, CAALFM_C209780CA, CAALFM_C209800CA, CAALFM_C209820WA, CAALFM_C209830CA, CAALFM_C209850CA, CAALFM_C209870WA, CAALFM_C209880CA, CAALFM_C209910CA, CAALFM_C209920WA,
CAALFM_C209930WA, CAALFM_C209980WA, CAALFM_C210000CA, CAALFM_C210010CA, CAALFM_C210020CA, CAALFM_C210120WA, CAALFM_C210130WA, CAALFM_C210160WA, CAALFM_C210170CA, CAALFM_C210200WA, CAALFM_C210300CA, CAALFM_C210320CA, CAALFM_C210460CA, CAALFM_C210470CA, CAALFM_C210600WA, CAALFM_C210650WA, CAALFM_C210730WA, CAALFM_C210740CA, CAALFM_C210790CA, CAALFM_C210820CA, CAALFM_C210830WA, CAALFM_C210850CA, CAALFM_C210860CA, CAALFM_C210870WA, CAALFM_C300010CA,
CAALFM_C300050CA, CAALFM_C300100WA, CAALFM_C300120WA, CAALFM_C300140WA, CAALFM_C300150WA, CAALFM_C300160CA, CAALFM_C300190WA, CAALFM_C300210CA, CAALFM_C300230CA, CAALFM_C300270CA, CAALFM_C300340WA, CAALFM_C300360WA, CAALFM_C300380CA, CAALFM_C300400CA, CAALFM_C300410CA, CAALFM_C300420WA, CAALFM_C300440WA, CAALFM_C300470WA, CAALFM_C300500CA, CAALFM_C300510WA, CAALFM_C300520WA, CAALFM_C300530CA, CAALFM_C300590WA, CAALFM_C300610WA, CAALFM_C300620CA,
CAALFM_C300630WA, CAALFM_C300680CA, CAALFM_C300840CA, CAALFM_C300890CA, CAALFM_C300910WA, CAALFM_C300940WA, CAALFM_C300950CA, CAALFM_C300990CA, CAALFM_C301020WA, CAALFM_C301050CA, CAALFM_C301060WA, CAALFM_C301090WA, CAALFM_C301100WA, CAALFM_C301120WA, CAALFM_C301140WA, CAALFM_C301150CA, CAALFM_C301170WA, CAALFM_C301180CA, CAALFM_C301190CA, CAALFM_C301210CA, CAALFM_C301230CA, CAALFM_C301260CA, CAALFM_C301340WA, CAALFM_C301420CA, CAALFM_C301430WA,
CAALFM_C301510WA, CAALFM_C301590WA, CAALFM_C301610WA, CAALFM_C301620WA, CAALFM_C301640CA, CAALFM_C301660WA, CAALFM_C301680CA, CAALFM_C301690WA, CAALFM_C301740CA, CAALFM_C301780CA, CAALFM_C301800CA, CAALFM_C301940CA, CAALFM_C301950CA, CAALFM_C301970CA, CAALFM_C302030WA, CAALFM_C302040CA, CAALFM_C302090CA, CAALFM_C302140CA, CAALFM_C302180CA, CAALFM_C302190CA, CAALFM_C302200WA, CAALFM_C302210CA, CAALFM_C302250CA, CAALFM_C302270WA, CAALFM_C302290WA,
CAALFM_C302330CA, CAALFM_C302340WA, CAALFM_C302350WA, CAALFM_C302360CA, CAALFM_C302390WA, CAALFM_C302570WA, CAALFM_C302580CA, CAALFM_C302620CA, CAALFM_C302630CA, CAALFM_C302660WA, CAALFM_C302690CA, CAALFM_C302710WA, CAALFM_C302760CA, CAALFM_C302770CA, CAALFM_C302790WA, CAALFM_C302850CA, CAALFM_C302870CA, CAALFM_C302920WA, CAALFM_C303020WA, CAALFM_C303080WA, CAALFM_C303100CA, CAALFM_C303110WA, CAALFM_C303150WA, CAALFM_C303160CA, CAALFM_C303190CA,
CAALFM_C303200CA, CAALFM_C303210WA, CAALFM_C303260WA, CAALFM_C303270WA, CAALFM_C303330CA, CAALFM_C303340CA, CAALFM_C303370CA, CAALFM_C303380WA, CAALFM_C303430CA, CAALFM_C303460CA, CAALFM_C303510CA, CAALFM_C303530WA, CAALFM_C303540WA, CAALFM_C303620CA, CAALFM_C303670WA, CAALFM_C303690WA, CAALFM_C303740WA, CAALFM_C303770CA, CAALFM_C303780WA, CAALFM_C303820CA, CAALFM_C303920WA, CAALFM_C303980CA, CAALFM_C304040WA, CAALFM_C304120CA, CAALFM_C304130WA,
CAALFM_C304170WA, CAALFM_C304190WA, CAALFM_C304210WA, CAALFM_C304260WA, CAALFM_C304310CA, CAALFM_C304330CA, CAALFM_C304360WA, CAALFM_C304370CA, CAALFM_C304440CA, CAALFM_C304450CA, CAALFM_C304460WA, CAALFM_C304510WA, CAALFM_C304540CA, CAALFM_C304620CA, CAALFM_C304630WA, CAALFM_C304690CA, CAALFM_C304700WA, CAALFM_C304720CA, CAALFM_C304730CA, CAALFM_C304750WA, CAALFM_C304780CA, CAALFM_C304800CA, CAALFM_C304840CA, CAALFM_C304920CA, CAALFM_C305020WA,
CAALFM_C305060WA, CAALFM_C305090CA, CAALFM_C305110WA, CAALFM_C305120CA, CAALFM_C305250CA, CAALFM_C305320WA, CAALFM_C305330CA, CAALFM_C305400CA, CAALFM_C305410WA, CAALFM_C305430WA, CAALFM_C305440CA, CAALFM_C305450CA, CAALFM_C305460WA, CAALFM_C305510WA, CAALFM_C305660CA, CAALFM_C305680WA, CAALFM_C305750CA, CAALFM_C305760WA, CAALFM_C305790CA, CAALFM_C305800WA, CAALFM_C305860CA, CAALFM_C305900WA, CAALFM_C305950WA, CAALFM_C306110CA, CAALFM_C306140WA,
CAALFM_C306240CA, CAALFM_C306260CA, CAALFM_C306270CA, CAALFM_C306290WA, CAALFM_C306370CA, CAALFM_C306390WA, CAALFM_C306400CA, CAALFM_C306410CA, CAALFM_C306420CA, CAALFM_C306440WA, CAALFM_C306520CA, CAALFM_C306540CA, CAALFM_C306550CA, CAALFM_C306560WA, CAALFM_C306600CA, CAALFM_C306610WA, CAALFM_C306640WA, CAALFM_C306660CA, CAALFM_C306670CA, CAALFM_C306680CA, CAALFM_C306690CA, CAALFM_C306700CA, CAALFM_C306740WA, CAALFM_C306750WA, CAALFM_C306760WA,
CAALFM_C306800CA, CAALFM_C306920WA, CAALFM_C306950WA, CAALFM_C306990WA, CAALFM_C307030CA, CAALFM_C307070CA, CAALFM_C307110WA, CAALFM_C307120WA, CAALFM_C307130WA, CAALFM_C307140CA, CAALFM_C307240WA, CAALFM_C307280CA, CAALFM_C307290WA, CAALFM_C307350WA, CAALFM_C307370WA, CAALFM_C307380WA, CAALFM_C307390CA, CAALFM_C307540CA, CAALFM_C307550CA, CAALFM_C307570CA, CAALFM_C307580WA, CAALFM_C307590WA, CAALFM_C307600WA, CAALFM_C307630CA, CAALFM_C307650CA,
CAALFM_C307670WA, CAALFM_C307700WA, CAALFM_C307740WA, CAALFM_C307800CA, CAALFM_C307820WA, CAALFM_C307840CA, CAALFM_C307880CA, CAALFM_C307900CA, CAALFM_C307930CA, CAALFM_C400050WA, CAALFM_C400070CA, CAALFM_C400080CA, CAALFM_C400100CA, CAALFM_C400170WA, CAALFM_C400190WA, CAALFM_C400210WA, CAALFM_C400230WA, CAALFM_C400250WA, CAALFM_C400410WA, CAALFM_C400420CA, CAALFM_C400470CA, CAALFM_C400640WA, CAALFM_C400660WA, CAALFM_C400680WA, CAALFM_C400700CA,
CAALFM_C400710WA, CAALFM_C400730CA, CAALFM_C400750CA, CAALFM_C400800WA, CAALFM_C400810CA, CAALFM_C400820WA, CAALFM_C400840WA, CAALFM_C400860CA, CAALFM_C400920CA, CAALFM_C400940WA, CAALFM_C401020CA, CAALFM_C401120CA, CAALFM_C401130CA, CAALFM_C401140CA, CAALFM_C401230CA, CAALFM_C401240CA, CAALFM_C401280CA, CAALFM_C401300WA, CAALFM_C401310WA, CAALFM_C401340WA, CAALFM_C401420WA, CAALFM_C401430CA, CAALFM_C401460CA, CAALFM_C401470WA, CAALFM_C401500WA,
CAALFM_C401510WA, CAALFM_C401560CA, CAALFM_C401660WA, CAALFM_C401710CA, CAALFM_C401780CA, CAALFM_C401860CA, CAALFM_C401930CA, CAALFM_C401960CA, CAALFM_C401970WA, CAALFM_C401990WA, CAALFM_C402080WA, CAALFM_C402090CA, CAALFM_C402110WA, CAALFM_C402150CA, CAALFM_C402160CA, CAALFM_C402170CA, CAALFM_C402200CA, CAALFM_C402210WA, CAALFM_C402240CA, CAALFM_C402260CA, CAALFM_C402330CA, CAALFM_C402340WA, CAALFM_C402400CA, CAALFM_C402420CA, CAALFM_C402450WA,
CAALFM_C402520CA, CAALFM_C402570CA, CAALFM_C402660WA, CAALFM_C402670WA, CAALFM_C402690WA, CAALFM_C402700WA, CAALFM_C402720CA, CAALFM_C402740WA, CAALFM_C402850WA, CAALFM_C402880CA, CAALFM_C402920WA, CAALFM_C402930WA, CAALFM_C402950CA, CAALFM_C403000CA, CAALFM_C403090WA, CAALFM_C403130WA, CAALFM_C403140CA, CAALFM_C403150WA, CAALFM_C403160CA, CAALFM_C403170WA, CAALFM_C403200CA, CAALFM_C403300CA, CAALFM_C403310CA, CAALFM_C403320WA, CAALFM_C403370CA,
CAALFM_C403400WA, CAALFM_C403410WA, CAALFM_C403480CA, CAALFM_C403490CA, CAALFM_C403500CA, CAALFM_C403530WA, CAALFM_C403560WA, CAALFM_C403580WA, CAALFM_C403600CA, CAALFM_C403690CA, CAALFM_C403710CA, CAALFM_C403720CA, CAALFM_C403730CA, CAALFM_C403750CA, CAALFM_C403760WA, CAALFM_C403770WA, CAALFM_C403780CA, CAALFM_C403860CA, CAALFM_C403880WA, CAALFM_C403920WA, CAALFM_C403950CA, CAALFM_C403960WA, CAALFM_C403990CA, CAALFM_C404010WA, CAALFM_C404020CA,
CAALFM_C404040WA, CAALFM_C404110WA, CAALFM_C404130WA, CAALFM_C404160WA, CAALFM_C404180CA, CAALFM_C404190CA, CAALFM_C404200CA, CAALFM_C404240CA, CAALFM_C404280CA, CAALFM_C404300CA, CAALFM_C404330CA, CAALFM_C404350WA, CAALFM_C404380CA, CAALFM_C404390WA, CAALFM_C404400CA, CAALFM_C404440WA, CAALFM_C404560CA, CAALFM_C404600CA, CAALFM_C404630CA, CAALFM_C404660CA, CAALFM_C404670CA, CAALFM_C404750WA, CAALFM_C404760CA, CAALFM_C404800WA, CAALFM_C404810CA
